signal peptidase complex
Xenopus laevis, Gene Ontology annotations

A protein complex that is located in the endoplasmic reticulum membrane and cleaves the signal sequence from precursor proteins following their transport out of the cytoplasmic space.

Identifier: GO:0005787
Parent terms: is a membrane protein complex; is a endoplasmic reticulum protein-containing complex; is a serine-type endopeptidase complex; part of endoplasmic reticulum membrane
Aspect: cellular component
Evidence codes: IEA electronic annotation

Genes annotated directly: part of, IEA (9):
sec11c.S, sec11a.L, spcs3.S, sec11a.S, spcs2.L, spcs2.S, spcs1.L, spcs3.L, sec11c.L
